ZNF804A (Homo sapiens): relations recorded in curated interaction databases

ZNF804A interacts with ATXN1 (IntAct/BioGRID/HPRD) [PMID 16713569]; CRK (IntAct/BioGRID) [PMID 35044719]; HNRNPC (IntAct/BioGRID) [PMID 30021884]; HSPA8 (IntAct/BioGRID) [PMID 30021884]; SPP1 (BioGRID) [PMID 22779921]; VIRMA (BioGRID) [PMID 29507755].